# phospholipid biosynthetic process (GO:0008654)

Organism: Caenorhabditis elegans
Source: WormEnrichr library GO Biological Process AutoRIF Predicted zscore
Set type: genes predicted for the term from their co-expression with genes already linked to it

Genes (200):
aakg-1, aakg-4, aat-5, abts-3, ace-2, acy-4, adm-2, aex-3, akap-1, azin-1, B0546.3, bris-1, C24A8.6, C34F6.10, C44H9.5, camt-1, cdh-1, cebp-1, cest-26, ckr-2, clp-4, crim-1, cyld-1, daf-2, daf-4,
daf-5, daf-8, dgk-4, dgk-5, dip-2, dkf-2, dlk-1, dnbp-1, dop-5, dyn-1, eat-6, egl-10, egl-4, egl-8, epg-5, F21D12.3, F28C1.3, F32B5.6, F32B5.7, F46G10.2, F59E12.16, F59E12.6, fbxa-24, fbxl-1, fmil-1,
fnip-2, frl-1, frm-1, frm-7, gck-4, gcy-28, gem-1, gfrl-1, glt-4, gon-2, gpcp-1, hda-4, hecd-1, hgap-2, hif-1, hipr-1, hpo-11, hum-1, ilcr-1, ipla-2, ist-1, jac-1, K02A6.3, K05F1.6, K09F6.10,
K09F6.9, K10C3.4, kcc-2, klf-1, klp-4, let-23, let-765, lev-10, lfi-1, lin-14, lin-59, lpr-2, lrp-2, lst-6, M02E1.1, mca-3, mef-2, mgl-2, mig-38, mlk-1, mnk-1, mpz-1, mtm-10, nca-2, ncr-1,
nep-11, nhl-2, nhr-126, nhr-5, nhr-88, nhx-4, nkb-1, nog-1, npr-28, nrx-1, nte-1, nxf-1, olrn-1, osm-1, pad-1, par-1, pde-2, pde-3, pde-4, pde-6, pdfr-1, pezo-1, phka-1, phkb-1, pifk-1A,
pitp-1, pitr-1, pkc-1, plc-1, pld-1, plx-1, pod-2, pry-1, ptp-3, qui-1, R04E5.8, rabx-5, rbc-1, rbc-2, rbf-1, rhgf-3, rpi-2, rpm-1, rrf-2, rskn-2, scpr-1, scrm-1, skn-1, sma-10, sma-9,
smg-1, spl-3, ssl-1, T01E8.1, T04C9.1, T12A7.2, T28B11.1, tag-77, tax-6, tbc-14, tftc-1, toe-4, tom-1, tpa-1, tps-1, trk-1, tub-2, ubc-8, unc-103, unc-11, unc-13, unc-14, unc-16, unc-2, unc-26,
unc-33, unc-34, unc-51, unc-53, unc-73, unc-79, unk-1, vab-1, vhp-1, vps-50, W09D10.4, wdfy-3, xbx-5, Y17G7B.21, Y43F8C.3, Y50D7A.8, Y54G2A.26, Y57G11C.18, Y70G10A.3, Y71G10AR.4, Y75B8A.13, zfh-2, zfp-1, zoo-1, ztf-17
